Organism: Homo sapiens
Source: Enrichr library GTEx Tissues V8 2023
Set type: genes expressed above or below average in a tissue or tissue sample
Resource: https://gtexportal.org/home/

Up-regulated or higher (100):
- DYDC2 (DPY30 domain containing 2)
- CRB1 (crumbs cell polarity complex component 1)
- HPCA (hippocalcin)
- AQP4 (aquaporin 4)
- SLC25A23 (solute carrier family 25 member 23)
- GRM3 (glutamate metabotropic receptor 3)
- HEPACAM (hepatic and glial cell adhesion molecule)
- C1orf87 (chromosome 1 open reading frame 87)
- LRTM2 (leucine rich repeat transmembrane protein 2)
- PTPN5 (protein tyrosine phosphatase non-receptor type 5)
- NTSR2 (neurotensin receptor 2)
- CHI3L2 (chitinase 3 like 2)
- HS3ST5 (heparan sulfate-glucosamine 3-sulfotransferase 5)
- FAM171A1 (family with sequence similarity 171 member A1)
- FAM171B (family with sequence similarity 171 member B)
- ARPP21 (cAMP regulated phosphoprotein 21)
- HAGHL (hydroxyacylglutathione hydrolase like)
- DACT2 (dishevelled binding antagonist of beta catenin 2)
- HHIPL1 (HHIP like 1)
- SYNDIG1L (synapse differentiation inducing 1 like)
- NR2E1 (nuclear receptor subfamily 2 group E member 1)
- PDE1B (phosphodiesterase 1B)
- OR12D2 (olfactory receptor family 12 subfamily D member 2)
- MAPK4 (mitogen-activated protein kinase 4)
- KIAA2012 (KIAA2012)
- GPC5 (glypican 5)
- MEGF10 (multiple EGF like domains 10)
- PPP1R1B (protein phosphatase 1 regulatory inhibitor subunit 1B)
- RGS9 (regulator of G protein signaling 9)
- GNG7 (G protein subunit gamma 7)
- MLC1 (modulator of VRAC current 1)
- CFAP157 (cilia and flagella associated protein 157)
- CYP46A1 (cytochrome P450 family 46 subfamily A member 1)
- ANO3 (anoctamin 3)
- GAREM2 (GRB2 associated regulator of MAPK1 subtype 2)
- CHRM4 (cholinergic receptor muscarinic 4)
- STOML3 (stomatin like 3)
- DRD1 (dopamine receptor D1)
- POU3F2 (POU class 3 homeobox 2)
- RGS20 (regulator of G protein signaling 20)
- ETNPPL (ethanolamine-phosphate phospho-lyase)
- PDE10A (phosphodiesterase 10A)
- SLC35D3 (solute carrier family 35 member D3)
- SPEF1 (sperm flagellar and cilia associated 1)
- GPR37L1 (G protein-coupled receptor 37 like 1)
- RGS14 (regulator of G protein signaling 14)
- SP9 (Sp9 transcription factor)
- PCP4 (Purkinje cell protein 4)
- POU3F4 (POU class 3 homeobox 4)
- ANKRD34B (ankyrin repeat domain 34B)
- ARNT2 (aryl hydrocarbon receptor nuclear translocator 2)
- KLF16 (KLF transcription factor 16)
- STON2 (stonin 2)
- METRN (meteorin, glial cell differentiation regulator)
- ADORA2A (adenosine A2a receptor)
- CRB2 (crumbs cell polarity complex component 2)
- ENHO (energy homeostasis associated)
- PCP4L1 (Purkinje cell protein 4 like 1)
- KCTD17 (potassium channel tetramerization domain containing 17)
- RASD2 (RASD family member 2)
- DRC11 (dynein regulatory complex subunit 11)
- CACNG4 (calcium voltage-gated channel auxiliary subunit gamma 4)
- KCNH4 (potassium voltage-gated channel subfamily H member 4)
- CABLES1 (Cdk5 and Abl enzyme substrate 1)
- GPR75 (G protein-coupled receptor 75)
- NWD1 (NACHT and WD repeat domain containing 1)
- GPR139 (G protein-coupled receptor 139)
- GNAL (G protein subunit alpha L)
- FRMPD2 (FERM and PDZ domain containing 2)
- FBXL16 (F-box and leucine rich repeat protein 16)
- SNN (stannin)
- WDR49 (WD repeat domain 49)
- SLC6A1 (solute carrier family 6 member 1)
- MRO (maestro)
- ACBD7 (acyl-CoA binding domain containing 7)
- PSD2 (pleckstrin and Sec7 domain containing 2)
- GABRG1 (gamma-aminobutyric acid type A receptor subunit gamma1)
- CNMD (chondromodulin)
- SCN4B (sodium voltage-gated channel beta subunit 4)
- GPR6 (G protein-coupled receptor 6)
- DLX6 (distal-less homeobox 6)
- DNAH9 (dynein axonemal heavy chain 9)
- GPR88 (G protein-coupled receptor 88)
- GPR85 (G protein-coupled receptor 85)
- SPAG8 (sperm associated antigen 8)
- SLC6A12 (solute carrier family 6 member 12)
- RSPH1 (radial spoke head component 1)
- BCAN (brevican)
- KHDC1L (KH domain containing 1 like)
- JAKMIP1 (janus kinase and microtubule interacting protein 1)
- PPP3CA (protein phosphatase 3 catalytic subunit alpha)
- ENKUR (enkurin, TRPC channel interacting protein)
- LRRC10B (leucine rich repeat containing 10B)
- SLC1A2 (solute carrier family 1 member 2)
- CFAP73 (cilia and flagella associated protein 73)
- RGS8 (regulator of G protein signaling 8)
- MINDY4B (MINDY family member 4B)
- DGKB (diacylglycerol kinase beta)
- CTXN1 (cortexin 1)
- NCDN (neurochondrin)

Gene list: Brain - Caudate (Basal Ganglia) Female 40-49
